Organism: Homo sapiens
Source: ChEA3 tissue library, heart
Content: genes co-expressed with the factor in samples of this tissue

Co-expressed genes (300):
REL, KYNU, BRAF, ORC4, NOPCHAP1, FAM241A, RPAP2, ZNF320, CCDC144A, NPAT, ZNF100, ALG11, ZNF652, POC1B, MYORG, GADL1, MMS22L, SOX6, HELB, AGO3, ATM, EPB41L4A, TMEM45A, ZNF844, REV3L,
ZNF544, DNAL1, KLRD1, ZNF141, CDKL5, RP11-124L9.2, ZNF562, ATAD2B, ZNF440, BIRC6, NRDE2, ZNF780B, CEP295, MYO9A, ZNF483, ZNF546, SPINK9, INO80D, ZDHHC15, ZNF26, TRPM7, ZNF793, ZNF91, TNRC6B, ASH1L,
CCDC122, MIPOL1, ZBTB25, HNRNPA1P54, ZNF431, KMT2E, PIAS2, DMXL2, PCDHA4, C5AR2, PHC3, ZNF260, C6orf163, AL023806.1, ZNF37BP, MDM4, TAF1, MCF2L2, EYS, ERCC6L2, ZNF788P, UBN2, VTI1A, CYB5R5, METTL2B,
ZNF283, SMG1P1, ZSCAN30, N4BP2L2, ATR, AKR1B15, TMEM212, CCDC30, WDFY3, SMG1P3, MKLN1, BDP1, ZNF527, ATXN7, GTF2H2, ERVW-1, PDE6A, FAM135A, ASB3, DNM1P51, MTO1, ZNF445, AKAP9, THAP5, SPATA6L,
SHISA9, FAM227A, HERC1, ZNF44, SLC60A2, ANKRD36C, MYSM1, POU5F2, DPY19L2P2, ZNF595, EFCAB6, ANKRD36, STK3, HYCC2, PUS7L, MPV17L, ZBTB8B, ZNF333, CNKSR3, DICER1, ADAM32, NKTR, DDHD1, RP11-9J18.1, RP11-536C10.3,
KAT6B, PPP1R9A, WTIP, SENP7, TBC1D32, ZC3H11D, STK33, MTRFR, TCEANC2, MRE11, THADA, CEP135, PAAF1, ZNF680, APOL4, USP8, CEP350, ZNF519, RP11-484L7.2, SANBR, GPATCH2L, NOTCH2NLA, ZSWIM1, SLC35E3, GSTO2,
MBD5, SPEN, TASOR, ZNF426, ZBTB40, FNTA, RBMXL1, KIR3DX1, RP11-169L17.3, GOLGA2P5, NPFFR1, ABCC9, TMEM213, RRP8, LCLAT1, ZNF268, CENPC, TTC21B, TMEM116, SMAD2, ZNF549, ZNF254, ANKRD36B, TUT4, CTCFL,
ZNF780A, KIF6, SMG1, C4BPB, HTN3, ZNF772, KRIT1, CEP43, CFAP54, CASP10, CRYBB2P1, ZNF480, ARL17B, KRABD5, UNC13B, ZNF548, DCAF16, GARRE1, SPG11, ICE2, KMT2C, GDAP2, LPP, TPH2, ZNF429,
SYNE2, C8orf34, NBPF20, FAM221A, REXO1L1P, GK5, ZNF776, IYD, KLF8, NXNL2, MRPL42, LNPEP, BLTP1, SMG1P5, ITK, SLC16A10, ATP10B, ERCC4, NBPF19, CCDC144BP, FANCC, SSTR2, POLK, ASTN2, ZNF430,
KIAA2012, ZNF17, SIGLEC8, TMC2, DENND4C, ZNF37A, FMO5, ZNF460, ANKRD26, ZNF708, EFHC1, ZNF451, SAG, DDX6, HIPK3, EFCAB11, ZNF829, POU2F1, PDS5B, ZNF439, OPRD1, ZNF486, AC000367.1, MYCBP2, MLH3,
EPPIN, LRRC57, SGK3, DMD, ANGEL2, PFN1P2, ZFYVE16, LRRTM2, PTPRG, GLIPR1L2, ZNF677, RAPGEF6, INTU, ARFGEF1, CDKAL1, ZNF785, EPC1, SECISBP2L, ZNF721, SETX, ZNF345, ABCA8, HECTD1, MCPH1, NCOA2,
CLN5, RP11-454F8.2, RALGAPA1, ZNF529, GPR137C, SLC33A1, ZNF543, BAZ2B, ZFP14, ZNF674, ZNF619, UGGT2, KCNB1, PEAK1, RP11-47I22.4, TBC1D8B, TRAPPC3L, SCAF8, CEP192, XRCC2, SHC4, CCDC171, RP11-474L11.5, PCDH9, CIMIP5

Transcription factor: ZNF493 (zinc finger protein 493)
